Tick-borne powassan virus (strain lb): curated Gene Ontology annotations
Source: UniProt-GOA
Evidence codes: ISS sequence or structural similarity

extracellular region (cellular component, GO:0005576)
- Q04538 (Genome polyprotein): located in, ISS

host cell cytoplasm (cellular component, GO:0030430)
- Q04538: located in, ISS

host cell endoplasmic reticulum membrane (cellular component, GO:0044167)
- Q04538: located in, ISS

host cell nucleus (cellular component, GO:0042025)
- Q04538: located in, ISS

virion membrane (cellular component, GO:0055036)
- Q04538: located in, ISS

ATP hydrolysis activity (molecular function, GO:0016887)
- Q04538: enables, ISS

ribonucleoside triphosphate phosphatase activity (molecular function, GO:0017111)
- Q04538: enables, ISS
